Organism: Sus scrofa
Source: Gene Ontology annotations
Aspect: biological process
Evidence codes: IEA electronic annotation; ISS sequence or structural similarity

Genes annotated directly (4):
- PIP4K2A (phosphatidylinositol-5-phosphate 4-kinase type 2 alpha): involved in, IEA; ISS
- VPS51 (VPS51 subunit of GARP complex): involved in, IEA
- VPS53 (VPS53 subunit of GARP complex): involved in, IEA
- VPS54 (VPS54 subunit of GARP complex): involved in, IEA

Further genes annotated to more specific terms (1):
- TPCN2 (two pore segment channel 2)

GO term: vesicle-mediated cholesterol transport
The directed movement of cholesterol, cholest-5-en-3-beta-ol, or cholesterol-containing compounds, by membrane-bounded vesicles.
Identifier: GO:0090119
Parent terms: is a vesicle-mediated transport; is a cytosolic transport; is a intracellular cholesterol transport
Child terms with annotated genes: endosome to lysosome transport of low-density lipoprotein particle (1)
